GO term: peptide catabolic process
Species: Schizosaccharomyces pombe
Database: Gene Ontology annotations
Description: The chemical reactions and pathways resulting in the breakdown of peptides, compounds of 2 or more (but usually less than 100) amino acids where the alpha carboxyl group of one is bound to the alpha amino group of another.
Identifier: GO:0043171
Synonyms: peptide breakdown; peptide catabolism; peptide degradation
Parent terms: is a peptide metabolic process; is a catabolic process
Aspect: biological process
Evidence codes: IBA biological aspect of ancestor; ISS sequence or structural similarity

Genes annotated directly (4):
- cym1 (metalloendopeptidase): involved in, ISS
- iph1 (metallopeptidase): involved in, IBA
- ape2 (aminopeptidase Ape2): involved in, IBA
- lap2 (aminopeptidase Lap2): involved in, ISS
